# ZNF436 (zinc finger protein 436)

Organism: Homo sapiens
Source: ChEA3 tissue library, breast
Content: genes co-expressed with the factor in samples of this tissue

Co-expressed genes (300):
CTSO, SERINC1, SCARB2, SELENOP, LUM, COL14A1, SPARCL1, KIDINS220, PJA2, MXRA5, OMD, ZNF189, DCN, KIAA1217, IL13RA1, ECM2, MARCHF7, PDZRN3, EFCAB14, BMPR2, KCTD12, GASK1B, SOCS6, SETBP1, FEM1B,
HIPK3, TCF12, TRAPPC11, GLT8D2, CRYBG3, HEATR5B, SF3B1, CREBL2, ZMYM4, RYK, RNF146, PTPN13, PIK3R1, TIMP3, ZFYVE9, RGL1, ITPR1, C1S, GPNMB, DUSP16, LPAR6, THBS2, DOP1A, ARHGEF37, FIBIN,
GLI3, COL3A1, MBNL2, BLTP1, SLIT3, DDX17, PCYOX1, DMXL1, COL12A1, IQGAP1, KIAA0232, GPR34, KIF13A, GABPA, FKBP9, SASH1, VPS13D, OGN, BIVM-ERCC5, SETX, SNRK, CERS6, CTSK, SFRP4, MFAP4,
TCF4, RNF180, FAM8A1, CCDC80, FCHO2, VPS13C, AFF1, PCDH18, ASPN, CHSY1, CYBRD1, KDR, PCDHGB7, EDEM3, FNDC3A, SMARCA2, ANTXR1, LTN1, FILIP1L, IGF1, RANBP2, LAMA2, EIF2AK3, HSD17B4, SERPING1,
MPDZ, EXOC6B, C1orf115, TXNIP, ITGAV, RNF19A, C1R, SMOC2, COL5A2, MED23, ANGPTL1, MACO1, PDGFD, AFF4, CD164, ELMOD2, MFSD6, SESN3, SFRP2, RHOU, CTNND1, ADGRL4, CDH11, NTN4, ZNF304,
HDLBP, MCC, CXCL12, SPG11, ZNF322, LRIG1, TP53BP1, ATP2B4, TRIP12, EPS15, FAP, STX12, A2M, MIB1, EPAS1, USP9X, MTUS1, PLSCR4, PSAP, JAK1, UTRN, RNASE4, KDM4A, NEK11, SERPINF1,
ANK2, SPON1, BMP2K, SNX18, PLPP1, SH3PXD2B, STAM2, LDB2, WDFY3, TSHZ3, AQP1, ST13, MFAP5, AGO4, PARM1, UBR3, GIMAP6, FRY, ADAMTS5, SP3, CD34, FBXO38, RELCH, TMEM87B, EXOC1,
RALGAPA2, CYYR1, BTG2, TANC1, ZBTB41, DPYSL3, MTMR3, ANGPTL2, RETSAT, PIK3C2A, MMP2, DOCK1, SKIC3, OSBPL1A, ZFX, PODN, DDR2, NRIP1, APP, MRTFB, SPECC1L, PLPP3, PTPRB, ANOS1, CD93,
ARRDC3, RTL6, FYCO1, TENT2, CACHD1, GALNT11, SNX13, CCNT2, PALMD, PIKFYVE, PALLD, LRBA, ATRN, SH3D19, ISM1, CILP, CCNG2, ELOVL5, IGSF10, DPT, LMBRD1, ZNF770, UBR1, ANO1, IFNGR1,
TEK, C1orf21, LHFPL2, TTC3, DENND4C, ZBTB1, ZBTB33, SEPTIN2, LRP1, FBN1, LANCL1, RNF144B, KIAA1671, YTHDC2, ZNF260, DYNC1LI2, CDC50A, NFIA, COL1A2, CDH5, POSTN, AGL, ADD1, SPIN1, PTPRK,
LAPTM4A, LIFR, ADRA2A, SESN1, TMEM248, RP5-1052I5.2, SLC1A3, SLK, PPP1R12B, VCAM1, CLEC14A, CTNNB1, PICALM, GSN, TNKS, SCN4B, SEL1L, TGFBR3, ATG16L1, KIAA0040, RIC1, MPZL1, GIMAP8, FAM199X, CSF1R,
AKAP11, PRRX1, SCAF8, FMO2, THBS4, KLF9, OSBPL9, LHFPL6, ISLR, LRRC17, SVEP1, ARFGEF1, TNN, SSPN, COL15A1, PDCD4, PCM1, SOCS5, DNAJC13, SEMA5A, RANBP6, ZNF12, GNS, MATN2, PER3
